# Lymphedema and cerebral arteriovenous anomaly

Organism: Homo sapiens
Source: Enrichr library Rare Diseases AutoRIF Gene Lists
Set type: genes associated with a disease
Resource: https://amp.pharm.mssm.edu/geneshot/

Genes (9):
SOX18, FOXC2, AGGF1, PDCD10, RASA1, NDP, NOTCH3, PTEN, KRIT1
